N-acetyllactosamine beta-1,3-glucuronosyltransferase activity
Drosophila melanogaster, Gene Ontology annotations

Catalysis of the transfer, in a beta 1,3 linkage, of D-glucuronic acid (GlcUA) from UDP-D-glucuronic acid to N-acetyllactosamine (galactosyl beta-1,4-N-acetylglucosamine).

Identifier: GO:0046987
Synonyms: galactosyl beta-1,4 N-acetylglucosamine beta-1,3 glucuronosyltransferase activity
Parent terms: is a glucuronosyltransferase activity
Aspect: molecular function
Evidence codes: IDA direct assay

Genes annotated directly (2):
- GlcAT-P (Glucuronyltransferase P): enables, IDA PMID:12511570
- GlcAT-S (Glucuronyltransferase S): enables, IDA PMID:12511570
